abnormal level of surface class I molecules
Mus musculus, Mouse Genome Informatics, Mammalian Phenotype annotations of single-gene genotypes

deviation from the normal concentration of major histocompatibility complex class I molecules expressed at the cell surface

Identifier: MP:0001839
Parent terms: is a abnormal antigen presentation via MHC class I
Child terms with annotated genes: increased level of surface class I molecules (1); decreased level of surface class I molecules (9)

Genes whose perturbation gives this phenotype (2):
- Nup98 (nucleoporin 98): Nup98<tm1Bmaf>/Nup98<+> PMID:16546098
- Tpp2 (tripeptidyl peptidase II): Tpp2<Gt(OST432061)Lex>/Tpp2<Gt(OST432061)Lex> PMID:19841172

Further genes annotated to more specific terms (9):
- B2m (beta-2 microglobulin)
- Erap1 (endoplasmic reticulum aminopeptidase 1)
- Prkdc (protein kinase, DNA activated, catalytic polypeptide)
- Psmb8 (proteasome (prosome, macropain) subunit, beta type 8 (large multifunctional peptidase 7))
- Stat1 (signal transducer and activator of transcription 1)
- Stat2 (signal transducer and activator of transcription 2)
- Tap1 (transporter 1, ATP-binding cassette, sub-family B (MDR/TAP))
- Tap2 (transporter 2, ATP-binding cassette, sub-family B (MDR/TAP))
- Tapbp (TAP binding protein)
